Gene list: abnormality of skin physiology
Species: Homo sapiens
Database: Harmonizome dataset GWASdb SNP-Phenotype Associations
Description: Any abnormality of the physiological function of the skin. (Human Phenotype Ontology, HP_0011122)
Link: http://jjwanglab.org/gwasdb/gwasdb2/gwasdb2/go_trait/HP:0011122
Set type: phenotype
Association: gene-phenotype associations by manual GWAS curation
Measurement: genetic association by data aggregation from genome-wide association and other genetic association studies

Genes (214):
HLA-C, TNXB, C2, MUC22, TSBP1, IL13, CCHCR1, NOTCH4, HCP5, IL12B, TNF, ZNF365, ABHD16A, LST1, GLB1, TRAF3IP2, REV3L, HLA-DOB, KCNH7, LOC285626, MUC21, RNF5, TRIM15, RAD50, PSORS1C1,
TRIM40, DDR1, CSMD1, TCF19, MUCL3, MCCD1, ATP6V1G2-DDX39B, TNFAIP3, HCG22, GJB2, CAST, NOS2, TYK2, ZNF816-ZNF321P, TCHH, FBXL19, STAT2, FNDC3A, ZC3H12D, SPATA2, PRORP, IL23R, RTEL1, SNORD48, KIF3A,
TMEM232, HLA-A, COL6A5, CEP350, PRKAG2, SLC19A1, MAP3K5, RNF114, DDX39B, PKDCC, COG6, OAF, IMMP2L, ANO2, TFDP1, THTPA, NTN4, WWOX, POLR3G, PPP3CA, TSC1, NCF4, CLEC16A, PELI1, MAGI2,
BCL7C, IMPG2, LOC400655, PHF12, ANKRD55, LRRN2, ARHGAP31, ACO1, SETD1A, FTO, RYR2, THRB, EFCAB5, MYLK, TSPAN18, TMEM273, SOX5, ILF3, CGNL1, SF3A2, LOC646890, TMEM131L, RIGI, WHR1, TVP23A,
COL28A1, MAML2, CD244, NETO1, CHST8, INSC, PCBP1-AS1, LOC440040, STXBP6, ESPNP, CFAP161, FAM91A1, TGM6, RNF103-CHMP3, EXOC2, YPEL1, PPIL2, ELMO1, MBNL2, MAPK6, ANKRD44, NEDD4L, CNTNAP5, VPS13B, KIRREL3,
ADAMTS6, TMTC1, MS4A14, ITPR1, CTNND2, DZANK1, CDH13, SCG3, NCKAP5, IQSEC2, IL1R2, TSEN54, COL4A2, SEMA3A, GSDMB, ASL, SLC26A6, MAEL, LOC152225, ARVCF, CASP6, ZHX2, PALS2, BSND, PAPSS2,
SHLD2, MOB3B, CDH19, NPSR1, CRLS1, COL6A2, BAG3, LRP1B, HS3ST4, ETV7, ZNF605, PRR5L, TRPC4AP, GAK, DNAJC6, DPF3, LINC01194, AKAP13, CPEB2, FA2H, CEP72, MRPL4, UBE2L3, TCF4, GSDME,
TTLL5, ZC3H12C, CDH4, GSDMA, TMEM51-AS1, FUT2, CFAP77, SLC20A2, PEMT, ERBB4, SOS2, RFTN1, B3GALT5, BHMT2, PEX5, NCAM2, GGT7, NTRK2, CSF1R, NFKBIA, CSN3, DDAH1, LCN1, SMAD2, IGSF21,
CUX2, KIF24, ERAP1, YEATS2, PTGER3, UBR7, CHRNA2, CREB3L2, PVR, IPCEF1, ERAP2, BCL2, DNMT1, ADAMTSL1
